# PMC6826584 F5

Organism: Homo sapiens
Source: Enrichr library PFOCR Pathways 2023
Set type: genes read from a pathway figure of a published paper
Resource: https://pfocr.wikipathways.org/

Genes (20):
- ADAM10 (ADAM metallopeptidase domain 10)
- NOTCH1 (notch receptor 1)
- ADAM17 (ADAM metallopeptidase domain 17)
- HEY1 (hes related family bHLH transcription factor with YRPW motif 1)
- FBXW7 (F-box and WD repeat domain containing 7)
- MDM2 (MDM2 proto-oncogene)
- MAML1 (mastermind like transcriptional coactivator 1)
- DLL3 (delta like canonical Notch ligand 3)
- NUMB (NUMB endocytic adaptor protein)
- LNX2 (ligand of numb-protein X 2)
- JAG1 (jagged canonical Notch ligand 1)
- JAG2 (jagged canonical Notch ligand 2)
- RNF8 (ring finger protein 8)
- EGF (epidermal growth factor)
- DLL4 (delta like canonical Notch ligand 4)
- HES1 (hes family bHLH transcription factor 1)
- DLL1 (delta like canonical Notch ligand 1)
- MIB1 (MIB E3 ubiquitin protein ligase 1)
- NEDD4 (NEDD4 E3 ubiquitin protein ligase)
- MIB2 (MIB E3 ubiquitin protein ligase 2)

Study: PMC6826584
